Phenotype: pigment granule maturation
Species: Danio rerio
Database: ZFIN single-gene phenotypes, by affected structure or process
Description: Steps required to form a membrane-bounded organelle into a pigment granule containing pigment. Maturation is a developmental process, independent of morphogenetic (shape) change, that is required for a cell or structure to attain its fully functional state.
Identifier: GO:0048757
Parent terms: is a developmental maturation; is a cellular pigment accumulation; part of pigment cell differentiation
Aspect: biological process

Genes whose perturbation gives this phenotype (1):
- atp6v0d1 (ATPase H+ transporting V0 subunit d1): (disrupted) atp6v0d1<gw325/gw325> (AB) ZDB-PUB-081121-9
